Organism: Nakaseomyces glabratus CBS 138
Source: Gene Ontology annotations
Aspect: biological process
Evidence codes: IEA electronic annotation

Genes annotated directly (1):
- CAGL0L11198g: acts upstream of or within, IEA

GO term: removal of RNA primer involved in mitotic DNA replication
Any DNA replication, removal of RNA primer that is involved in mitotic cell cycle DNA replication.
Identifier: GO:1903469
Synonyms: DNA replication, removal of RNA primer involved in DNA replication involved in S phase involved in mitotic cell cycle; DNA replication, removal of RNA primer involved in DNA replication involved in S-phase involved in mitotic cell cycle; DNA replication, removal of RNA primer involved in mitotic nuclear cell cycle DNA replication; Okazaki initiator RNA removal involved in DNA replication involved in S phase involved in mitotic cell cycle; Okazaki initiator RNA removal involved in DNA replication involved in S-phase involved in mitotic cell cycle; Okazaki initiator RNA removal involved in mitotic cell cycle DNA replication
Parent terms: is a DNA replication, removal of RNA primer; is a mitotic cell cycle process; part of mitotic DNA replication
